Organism: Homo sapiens
Source: DGIdb

Targets (11):
- HDAC10 (histone deacetylase 10): DTC
- HDAC4 (histone deacetylase 4): DTC
- HDAC9 (histone deacetylase 9): DTC
- HDAC11 (histone deacetylase 11): DTC
- HDAC7 (histone deacetylase 7): DTC
- HDAC5 (histone deacetylase 5): DTC
- HDAC2 (histone deacetylase 2): inhibitor; DTC, GuideToPharmacology
- HDAC3 (histone deacetylase 3): inhibitor; DTC, GuideToPharmacology
- HDAC6 (histone deacetylase 6): DTC
- HDAC1 (histone deacetylase 1): inhibitor; DTC, GuideToPharmacology
- HDAC8 (histone deacetylase 8): inhibitor; DTC, GuideToPharmacology

Compound: APICIDIN
